# Human Inh L1-2 VIP HTR3A

Organism: Homo sapiens
Source: Enrichr library Allen Brain Atlas 10x scRNA 2021
Set type: marker genes of a cell type
Resource: https://portal.brain-map.org/

Up-regulated or higher (45):
- COL4A4 (collagen type IV alpha 4 chain)
- MAU2 (MAU2 sister chromatid cohesion factor)
- LETR1 (lymphatic endothelial transcriptional regulator lncRNA 1)
- GK5 (glycerol kinase 5)
- SMARCD3 (SWI/SNF related BAF chromatin remodeling complex subunit D3)
- SYT17 (synaptotagmin 17)
- NCOA3 (nuclear receptor coactivator 3)
- ADCY3 (adenylate cyclase 3)
- BCL9 (BCL9 transcription coactivator)
- LOC100506393
- LOC101927451
- LOC105379067
- EPHA5-AS1 (EPHA5 antisense RNA 1)
- CPB2-AS1 (CPB2 antisense RNA 1)
- LINC00472 (long independently transcribed non-coding RNA 472)
- GOLPH3L (golgi phosphoprotein 3 like)
- NRXN2 (neurexin 2)
- ARHGAP18 (Rho GTPase activating protein 18)
- ESR2 (estrogen receptor 2)
- MTMR6 (myotubularin related protein 6)
- LOC102723409 (uncharacterized LOC102723409)
- EPS8 (EGFR pathway substrate 8, signaling adaptor)
- KLHL13 (kelch like family member 13)
- DOK5 (docking protein 5)
- CRMP1 (collapsin response mediator protein 1)
- ANKRD50 (ankyrin repeat domain 50)
- HIPK1 (homeodomain interacting protein kinase 1)
- SYT9 (synaptotagmin 9)
- INTU (inturned planar cell polarity protein)
- NIPAL3 (NIPA like domain containing 3)
- STAT5B (signal transducer and activator of transcription 5B)
- DPY19L4 (dpy-19 like 4)
- SCN7A (sodium voltage-gated channel alpha subunit 7)
- MID1 (midline 1)
- SMARCC1 (SWI/SNF related BAF chromatin remodeling complex subunit C1)
- CHST15 (carbohydrate sulfotransferase 15)
- SUSD1 (sushi domain containing 1)
- RDX (radixin)
- ZNF334 (zinc finger protein 334)
- PLXNC1 (plexin C1)
- UBE2E1 (ubiquitin conjugating enzyme E2 E1)
- LOC105373643 (uncharacterized LOC105373643)
- NECAB2 (N-terminal EF-hand calcium binding protein 2)
- MYO1B (myosin IB)
- SLC35D1 (solute carrier family 35 member D1)

Down-regulated or lower (49):
- TRMT13 (tRNA methyltransferase 13)
- AMPH (amphiphysin)
- CD47 (CD47 molecule)
- ZZZ3 (zinc finger ZZ-type containing 3)
- MTR (5-methyltetrahydrofolate-homocysteine methyltransferase)
- CBX5 (chromobox 5)
- SYP (synaptophysin)
- SON (SON DNA and RNA binding protein)
- EFR3A (EFR3 homolog A)
- SLC16A7 (solute carrier family 16 member 7)
- ATRNL1 (attractin like 1)
- PAK5 (p21 (RAC1) activated kinase 5)
- GTF2A1 (general transcription factor IIA subunit 1)
- ADAR (adenosine deaminase RNA specific)
- MLIP (muscular LMNA interacting protein)
- GLCCI1 (glucocorticoid induced 1)
- NFIX (nuclear factor I X)
- TRPC1 (transient receptor potential cation channel subfamily C member 1)
- HCN1 (hyperpolarization activated cyclic nucleotide gated potassium channel 1)
- KLHDC1 (kelch domain containing 1)
- LOC105377751
- CTTNBP2 (cortactin binding protein 2)
- GRIN1 (glutamate ionotropic receptor NMDA type subunit 1)
- CAMK1D (calcium/calmodulin dependent protein kinase ID)
- PTPRR (protein tyrosine phosphatase receptor type R)
- SLC35F3 (solute carrier family 35 member F3)
- SLC4A8 (solute carrier family 4 member 8)
- GALNT2 (polypeptide N-acetylgalactosaminyltransferase 2)
- PCDH7 (protocadherin 7)
- TMX4 (thioredoxin related transmembrane protein 4)
- ARF4 (ARF GTPase 4)
- AKAP11 (A-kinase anchoring protein 11)
- HS2ST1 (heparan sulfate 2-O-sulfotransferase 1)
- CTSF (cathepsin F)
- RALGAPA2 (Ral GTPase activating protein catalytic subunit alpha 2)
- RYR2 (ryanodine receptor 2)
- PATJ (PATJ crumbs cell polarity complex component)
- PM20D2 (peptidase M20 domain containing 2)
- UNC5C (unc-5 netrin receptor C)
- SYBU (syntabulin)
- NRIP1 (nuclear receptor interacting protein 1)
- GPR155 (G protein-coupled receptor 155)
- EFNA5 (ephrin A5)
- PAK1 (p21 (RAC1) activated kinase 1)
- ARHGAP17 (Rho GTPase activating protein 17)
- TXLNG (taxilin gamma)
- ASTN2 (astrotactin 2)
- USP7 (ubiquitin specific peptidase 7)
- NSMAF (neutral sphingomyelinase activation associated factor)
